Gene set: r2 part of principal trigeminal sensory nucleus
Species: Mus musculus (genes given as human orthologs)
Database: Harmonizome dataset Allen Brain Atlas Adult Mouse Brain Tissue Gene Expression Profiles
Set type: tissue
Association: gene-tissue associations by differential expression of gene across tissues
Measurement: gene expression by in situ hybridization

High expression (688):
FGD4, TESMIN, IL12RB2, PTBP1, ANXA9, RNF24, TXNIP, GDF2, IPO11, DOK3, GDAP2, MTO1, CCT6A, MYO1G, PRAP1, PFDN4, PTHLH, TRMT10C, ABHD16B, POLR2J, CD300LB, LZTS2, SEC14L3, TMEM50B, BPIFC,
MALSU1, OR4K2, ZSWIM1, PRDM15, GPR82, TOP1MT, RBM18, IRAG2, XPNPEP2, SLMAP, RASSF10, DNAI1, TSPO2, LYPD5, QRSL1, SERPINA7, MSTN, C6orf120, VPS33B, PLOD2, CBLC, VEGFD, UBAP1, BRSK1, MMGT1,
RILP, AKAP7, NR1D2, OTOP2, USP36, ZFP41, HECTD1, NDUFS6, RNF216, FITM2, SLCO1A2, FHIP2A, POLR1E, ZNF48, TRMT44, JMY, ZNF622, ADAP2, REG1B, SRGAP1, SAMD4A, KCTD18, CDK1, TTC21B, HSP90AB1,
MGAT3, NOG, PROX2, COQ10A, HIF1AN, HPN, EIF4G2, RAB10, ACMSD, DCAF5, PKHD1, COPS7B, ARPC5L, CDHR3, PDE1C, HAPLN4, HOGA1, GARS1, MTAP, HAS3, PTPMT1, PCID2, KIF1C, DRAXIN, CEACAM1,
MEIS3, CD164L2, ZNF605, PSTK, SDR9C7, SEC13, RENBP, FDXACB1, ZFYVE1, GPR68, SRPRA, HAPLN1, AIFM1, CCR1, PCDHB11, GFOD2, MISP, SCRT1, SPARCL1, LOC728637, PRMT7, L3MBTL4, TSEN2, ENTREP2, LSS,
DNM2, RORC, KCNAB3, UFM1, TNNI2, KIAA1614, SIM1, RSF1, JHY, COX15, SLC10A5, JPT2, CLEC5A, TLX1, GPAA1, PYGO1, AZIN2, ZBTB12, ZNF454, COLEC10, GHRL, CNTNAP4, PKN3, ASPRV1, PKIB,
FGF18, COPS9, DSCC1, GHITM, CCDC120, ATP8B1, LGMN, B4GALT2, CGRRF1, RMP64, FKBP8, NHLRC3, AP5Z1, ARSA, NDUFB3, TIPARP, ASB13, MARVELD3, CLDND2, PLK4, PCDHGB5, RHOQ, VEGFA, SPACA4, PPP1R27,
ASXL2, CENPQ, DDX56, NOP10, SMIM8, DNMBP, SOCS4, TUFT1, TMEM267, COX6A1, THG1L, DDT, DNAJC18, OSBPL6, FLI1, PI4K2A, SLC45A3, NRM, GLP2R, CFAP77, BCL2L15, RUVBL1, NR6A1, DLAT, APEX1,
UBE4B, MNAT1, TSEN15, HCCS, MCAT, TRNP1, CCDC81, MEI1, PM20D1, KANK4, EFR3A, SERF2, TPRA1, STAC2, CHST9, FAM234A, MOB2, INO80C, EGFL8, VIPAS39, RAD23A, TDRD9, SLC9A4, TMEM250, CLDN17,
TIMM10B, TEX9, ZNF646, INHBB, PC, PALS1, PARP12, PVALB, HSPA9, SLC12A2, RAB38, ATG2A, GUCY2F, PWWP3B, SLC9A1, ERCC4, ZNF354C, TSC1, BFAR, SLC45A4, NOL10, TLX3, IFNA4, EML4, RPL24,
ARL13B, KRTDAP, CCDC14, TRIM37, LPIN3, GK, ZNF212, FAF1, SEPTIN10, SLC4A3, FNTB, VAMP1, UNC119B, PRX, TRAF3IP3, TLCD3B, VAX2, PKD2L1, ZCCHC7, ANK1, CDH7, LOC102723545, XAF1, SEC11C, LTV1,
SPATA20, JAGN1, NAT9, NACC2, ZNF274, CKAP4, ZDHHC1, SYNCRIP, SSTR3, MRPL45, GEMIN7, CFL1, DHX38, PDE3A, TMPRSS7, STK35, SAP30L, PAPPA, MBNL2, ERICH1, INTS1, PKLR, WFDC9, TFPI2, SPIRE2,
CERS2, IQUB, PGAP6, PLCD4, SNPH, BLK, CCL20, NLRP4, FBXW5, GGACT, SMIM3, POLG2, UBQLNL, ANKH, PEAR1, PRKAA1, TBC1D10B, UBR7, RHBDD3, PPIA, PSMB5, ATP1A4, MOCOS, CA7, IQSEC1,
SLC16A11, SPDEF, TAF3, PYCR3, TGFBRAP1, PTCD3, ADSS1, NSMCE4A, SPATA6, SNRNP48, IRF1, SCN4B, APOH, SMC1A, ANKIB1, SHLD2, IQSEC3, FRAT2, MUM1, ACSS2, TXK, DDA1, RBMX, TEN1, WDR44,
LYZL1, FAM162A, DIS3L, TMEM151B, IQCF5, C19orf81, ATP5MG, CMC1, ARFGEF2, SBNO1, FAP, GEN1, HAUS3, PRR5L, BATF3, ARL9, FRMD5, S100A3, TCAP, IRX3, NAPG, TOGARAM1, S1PR2, CABCOCO1, C1orf162,
SPOCK1, TSLIG3C, UBD, MAFB, THEM6, DENND6A, EIF4EBP3, TK1, ATP9A, TMEM71, MMP12, MARK1, BAX, PUS7L, TMEM240, DSE, CDS1, UTP11, MEDAG, PSMD14, PRKCQ, SACK1A, SVIP, TRMT10B, PABPC1L,
GP2, UQCRHL, CAVIN3, TIMM8A, AHCYL1, PICK1, EFL1, PPY, MRPL21, TSC22D2, BARX1, ACSF3, SPAG9, GUCA2A, TAF1C, PIGM, FBLN2, H2AJ, TMEM60, TUBGCP4, DOK7, MTRR, OSBPL9, HMOX2, TAX1BP1,
PRMT9, SERPINB12, RHOBTB1, TMIE, DHRS4, ARL5A, ACKR5, ANKRD29, RBP2, MECR, ATXN2, ACRBP, FCMR, ADAM30, COMMD5, ARMH4, PTTG1, CISD3, RUNDC1, AP2M1, NEK4, GTF2B, RNF183, TNFRSF13B, WFDC8,
RCBTB1, CEP250, C2orf69, TP53INP2, ACAP3, PPP3R2, MGAT4B, NECTIN4, GPX4, CLMP, ITGB1BP2, DMAP1, SHARPIN, MOB1B, TAF7L, ZSWIM4, SVOPL, TSLIG3A, UBTD1, NFASC, TMCC2, CSAD, HOXC5, HOXD8, LYSMD2,
VPS28, INKA1, GAS2, LRRC8E, NEFL, APOBR, CKM, BEND7, TTC8, HSD17B7, RSPO4, KANSL3, DNAJC17, MYF6, CCDC18, METTL16, NLRP10, TANGO2, PIK3R6, ACOXL, DDX42, ACO2, VARS2, SLC44A1, MFNG,
RASL12, TBCB, XPO4, ELMOD3, ZNF226, PID1, LRIG2, RSBN1, PRCP, C6orf47, JMJD6, MAP1B, HMGXB4, PGLYRP2, SMARCA2, TMEM143, SSC4D, NUP42, ZCWPW2, ESYT1, AP1M1, NUP35, ISG20L2, MPND, TMEM184C,
ERBB3, PPAN, NINJ1, IRAK3, PLEKHA2, EIF3B, NFE2, ZMAT1, DELE1, SIGLECL1, RPGRIP1, COX11, LDLRAD3, ALKBH6, LRIF1, EMX2, CDK16, CLEC16A, COL24A1, CTNNAL1, KIF6, HSD17B1, LEMD2, ANKRD35, TEAD2,
MIDEAS, PPP1R14A, PLEKHH1, ZFP62, DAAM2, FUT7, UCK2, SLC12A9, PDHB, ATL3, LRRC59, ABHD3, AVPR2, CCDC85B, ADAMTS14, SELENOP, ANKRD9, IRX2, CFAP263, GSDMA, GIGYF2, PACSIN2, DMP1, SCFD2, CARD19,
PHLDB2, RANBP3, MYADML2, MTRES1, PLEKHH2, EMC10, PGK1, MARCHF2, SCAMP1, ABCG1, ABCF2, SPRR3, ATP8A2, GLRX, INMT, TCHP, HSD17B12, MAB21L3, ANXA4, SP6, WWC1, MAP2K6, ALDOA, SUPT4H1, ERBB4,
FBN2, BPIFB2, BCAN, PPA2, LRP2BP, MYH4, GTPBP3, RNASEH2A, KAZALD1, SCRN2, MPPE1, OMA1, ODAD3, NUP214, MAB21L2, POC1B, CYP2R1, GNPDA1, OSTF1, IMPG2, ST8SIA6, FASTK, IHH, DDX19B, ACBD6,
REEP3, NAA30, SF3B5, CCDC87, SCRT2, TKTL2, HIP1, HCFC1R1, MUCL3, CTSB, IL18R1, CENATAC, PDCD10, NRN1, DDX20, ABRAXAS1, HAO1, CAPN2, KRT222, IL17A, AGR2, SHOX2, ISL2, ACSM2A, SAT1,
CEP43, KIAA0930, NOL6, TULP1, KCNJ13, ACSL6, IL9R, SOWAHB, IFT88, GALNT11, FKBP7, CLDN18, SLC25A20, HSPA4L, MYOM2, MANBA, PIF1, ACSL4, DDIAS, TXN, GOLGA1, ZUP1, AP5S1, LAMTOR4, JAK1,
FNDC4, ATP12A, TSEN54, CPLX1, ELAVL3, ABTB2, CIMIP5, UVRAG, PSCA, BTBD16, ENPP6, EVI2A, PFN3

Low expression (570):
CASR RTKN2 DPPA2 HSPA2 TMEM132D SLC22A15 PDCD1 TNFSF18 AFM C11orf96 GATA3 LCN12 POU2F3 AKNA DOCK7 TRIM10 TUBE1 EBI3 ARK2C PSAPL1 EFCC1 GPA33 PNRC2 CEP112 PCSK4
BLOC1S4 PBK PCCA MYL12B MVP OR4K1 LDHA NDUFB10 AASS CD300C LSP1 CDCA4 PHF7 DYRK2 DNAL1 VPS51 IL21R CXCR4 GLRX2 STAG2 C6orf141 NTRK2 PKHD1L1 ACVR2B NT5DC1
KCNMB1 TRIM8 PCDHGA11 BMP3 PTX3 PODNL1 CYSLTR2 ZNF512B SNORC SCN2B POSTN KPNA7 CCND1 OS9 ACTN1 NOL4L PAPLN OTX1 ZNF384 GPR19 OMP ZNF560 CELF4 CXADR TMEM74
SREBF2 HTATIP2 SRD5A2 CCNYL1 GRK4 DAPK2 TTPAL PROK2 ADAM10 KRTAP15-1 RNASE10 PHF8 HEMGN CRYM TBC1D32 COL6A6 MSH5 LENG1 CCDC97 MNX1 TNFSF15 RFC1 THAP2 LOC100506944 MAEL
TP53RK CFAP300 LEPR VWDE UCN3 SPRN EXOC3 OR4K5 TRIM27 ZDHHC22 ASPM MCM4 DNAH9 HAUS2 ANKRD39 CFAP251 DCAF15 IL7R ARHGAP26 TMEM50A ZNF513 SPACA3 ZNF707 GLT1D1 MORN1
RCOR2 R3HDM1 MMD2 CBLL1 QTGAL ABHD17C MAP3K12 GRPEL2 ZNF593 PIK3C2G SPRED3 PLEKHM3 DPY19L2 RIMKLB CPNE8 ZFP36L2 RAPGEFL1 PKD1L2 HNF4G BTBD8 RCN1 FOXF1 HOXC6 MYBPHL XKR9
LRRC30 OR10V1 GRAMD2A JUND NT5DC3 PCDHB5 TLR9 TBXT PPEF2 FABP1 ZW10 DRC1 CERS5 CCR10 GAPT HOXD13 TIMP2 LHFPL1 FAM217B PDZRN4 TYRP1 PMS1 RHBDD1 ALG10 GALNT18
RNF151 SLC10A1 ELP5 SFRP4 LGSN RPL35 GPC3 CD2AP SYT10 PAXX RFX3 CAMKK2 TAC3 TMED3 SPTSSA ATOH8 MCM2 FOSB KIAA0753 DCX IL12RB1 TSPAN11 RBM15 ADCY4 VIP
SPATA25 PITX2 P2RX1 CD109 TRPC4 MAGEB16 C8orf74 RNF114 GATAD2B PRRC2B ZDHHC12 MICU2 ZDHHC11 FER MS4A7 RRAS OPN4 POU5F2 PLCB3 MADD LIN7C GRB2 CLINT1 TIFA NFKBIL1
MGAM LDB1 INAVA ST14 CD300LG NEURL4 CEBPE ART1 FADS2 CFAP299 BOK CREB3L1 KRT28 P2RX2 MACROD2 FLRT1 MAP3K2 BTF3L4 KCNA4 CCNK RAB11FIP4 ZNF319 KNSTRN NR2E1 WIPI2
SCGB3A1 OSTM1 DOHH RGMA ANKRD1 VIPR1 PARVB SCN2A PSORS1C2 C2CD4A ADAMTS18 KIF15 ANKRD6 SUN3 CACNA1E CNTLN UPK3B MEX3D BIRC3 VAMP2 RXFP1 MAP9 SLC39A6 MUSK FANCB
NADK MSS51 C11orf91 CDC42EP4 TXN2 SPRY2 AGO1 MMP16 FAM117B LUM GPR62 EXOC6 PLA1A CAMK1 SOCS3 CNIH2 URM1 OR4C45 ZC2HC1B SLC22A23 SUSD2 GP6 PRXL2A AGAP2 MED16
RBM7 VPS29 RPRM FMNL3 SPOCK3 PTPN1 TRUB1 DNAH2 LIN9 FAM181B BATF2 OR6B1 CACNA1H TRHDE FOXL1 TET2 VLDLR ARSJ COP1 GAD2 LOC730159 ZNF804B CLIC1 TBC1D21 ADORA2A
LINGO2 PKD1L1 FAM76A TWIST2 EHD2 GPR179 DDN YBX3 MECP2 YRDC HPCAL4 SFXN1 ZNF235 A3GALT2 TEX264 RSBN1L CTC1 GARIN1B CDH10 OR5AR1 RAB29 PDYN GUCY1B1 RSPH3 TXNDC17
SH3RF1 POF1B NAGK TM4SF5 FGD5 RAMP2 CACNA1D LGALS9B OCEL1 GRIA1 MAP3K5 FXYD6 ATG9B KCNH3 ABCA12 SNTG2 CDH11 OR2V2 PCLAF COPZ2 TMEM253 SLC1A3 HSPA12B IL10 KLHDC8B
RRP15 CYP17A1 PRR3 DACT1 VKORC1 FAM216A SYNPO SLC16A9 TNIK ADGRB3 ALX4 TMEM176B UBE2K KPNB1 FXR2 BRINP2 LRTM1 OTULINL STX1A ZNF775 MAGEE2 CTSC PPP4R2 WDR4 OR56A3
COPZ1 SYCE3 PGRMC1 GNB4 MAP3K8 PRPS1L1 SGSM2 IPO5 PGLYRP3 GTF2I SAYSD1 RIN3 PRKG2 ASB4 TRMT1 DUSP14 KAT8 DOK2 LIMD1 POU5F1 RBM4B NSG2 PJA2 PIK3IP1 PIAS2
MINAR2 TMEM138 CYS1 VHL OR51D1 PTK2B TMEM95 LRRC55 RPL30 SUSD4 OR10Q1 LRRC63 GAP43 PSD SCGN PPP1R1B PHKA1 HYCC1 SMOC2 CFAP95 BPIFB4 CHRNA10 RIPK1 MOSPD2 MS4A13
PITPNM3 MYO1A IRF8 FEZF1 OSGIN2 SNCA HSF2 PRKCE AUNIP PDGFC ZNF3 SMARCA1 OTUB2 PEBP4 IL1RAPL1 TMEM217 FZD5 SMCO1 ATAD2 SPATA31G1 TNFSF13 SMAD2 GPR176 USP46 ADARB2
GRIK5 ATE1 H2BC17 ERP29 NIPAL3 TECPR2 TMA7 ACIN1 ABHD12B ZNF462 SLC35B3 SH2D6 KRT8 TRUB2 ADH4 SHPRH GPC4 CTXN1 ARL15 CDK15 GRIP1 CCNG2 TTLL10 S100A13 MAP2K1
TMEM64 SNX13 BCL2 GORASP2 DAPP1 CNTN3 EEIG1 BOLA1 RPS6KA6 CORT EBPL ADGRD1 SRSF2 STON1 NXPH1 RPAP3 SLC38A7 NTRK3 SCML4 ALKBH8 IQCF1 SP4 RAMP1 FNDC3A CLEC18B
BLOC1S1 TMEM231 BCL11A PLAUR ARHGDIA TMC7 DRD3 UGT2A2 RBM44 KHSRP KLKB1 TESK1 PGC MCFD2 MRPL50 ADGRF1 EPHX3 SYNGAP1 ZNF628 MTA1 RPS6KA4 SLC6A7 BRI3 RIPK3 BPTF
XBP1 RTL5 NBEA RNASE2 GRID1 KRT15 EGR3 LRRC7 MAPK7 IGFBP3 CACNB3 SACK1E SMARCA5 MARK2 CRELD2 TLCD2 HPGD MC3R C6orf62 OR4N5
